# acetylcholine-activated cation-selective channel activity

Organism: Homo sapiens
Source: Harmonizome dataset GO Molecular Function Annotations 2015
Set type: molecular function

Catalysis of the transmembrane transfer of a cation by a channel that opens upon binding acetylcholine. (Gene Ontology, GO_0004889)

Genes (15):
- CHRNB2 (cholinergic receptor nicotinic beta 2 subunit)
- CHRNA10 (cholinergic receptor nicotinic alpha 10 subunit)
- CHRNB3 (cholinergic receptor nicotinic beta 3 subunit)
- CHRNA1 (cholinergic receptor nicotinic alpha 1 subunit)
- CHRNA5 (cholinergic receptor nicotinic alpha 5 subunit)
- CHRNA4 (cholinergic receptor nicotinic alpha 4 subunit)
- CHRNB4 (cholinergic receptor nicotinic beta 4 subunit)
- CHRNE (cholinergic receptor nicotinic epsilon subunit)
- CHRNA6 (cholinergic receptor nicotinic alpha 6 subunit)
- CHRNB1 (cholinergic receptor nicotinic beta 1 subunit)
- CHRNA3 (cholinergic receptor nicotinic alpha 3 subunit)
- CHRND (cholinergic receptor nicotinic delta subunit)
- CHRNA9 (cholinergic receptor nicotinic alpha 9 subunit)
- CHRNA2 (cholinergic receptor nicotinic alpha 2 subunit)
- CHRNG (cholinergic receptor nicotinic gamma subunit)

Link: http://amigo.geneontology.org/amigo/term/GO:0004889
